Organism: Mus musculus
Source: miEAA, miRTarBase mature

microRNAs (2):
- mmu-miR-340-5p
- mmu-miR-9-5p

microRNA set: Sphkap
